# chlorophyllide a oxygenase activity

Organism: Arabidopsis thaliana
Source: Gene Ontology annotations
Aspect: molecular function
Evidence codes: IBA biological aspect of ancestor; IDA direct assay; IEA electronic annotation; IMP mutant phenotype

Catalysis of the reactions: chlorophyllide a + 2 H+ + 2 NADPH + 2 O2 = chlorophyllide b + 3 H2O + 2 NADP+.

Genes annotated directly (4):
- ACD1 (Pheophorbide a oxygenase family protein with Rieske 2Fe-2S domain-containing protein): enables, IEA
- ACD1-LIKE (ACD1-like protein): enables, IEA
- CH1 (Pheophorbide a oxygenase family protein with Rieske 2Fe-2S domain-containing protein): enables, IMP PMID:10468639; IDA PMID:10758481; IEA; IBA
- TIC55-II (translocon at the inner envelope membrane of chloroplasts 55-II): enables, IEA

Identifier: GO:0010277
Synonyms: chlorophyll a oxygenation activity; chlorophyll b synthesis activity
Parent terms: is a oxidoreductase activity, acting on paired donors, with incorporation or reduction of molecular oxygen, NAD(P)H as one donor, and incorporation of one atom of oxygen
